microRNA set: circRNA 100284
Species: Homo sapiens
Database: miEAA, NPInter mature

microRNAs (1):
hsa-miR-217-5p
